Organism: Mus musculus
Source: Enrichr library MGI Mammalian Phenotype 2017
Set type: genes associated with a phenotype

Genes (17):
Ackr3, Adam17, Adam19, Dctn5, Egfr, Egr2, Eln, Foxc1, Hbegf, Hspg2, Idua, Klf3, Myh10, Nkx2-5, Prdm1, Tab1, Zfpm2

Set: MP:0002747 abnormal aortic valve morphology
